Pathway: Cyclophosphamide Action Pathway
Species: Mus musculus
Database: PathWhiz, Enrichment Map gene sets
Identifier: PW000248
Note: members projected from human orthologs

Genes (8):
Cyp2b10 Cyp2a5 Gstm2 Aldh3a1 Cyp2c50 Cyp3a16 Cyp2c65 Aldh1a1
